# mRNA guanylyltransferase activity

Organism: Danio rerio
Source: Gene Ontology annotations
Aspect: molecular function
Evidence codes: IBA biological aspect of ancestor; IEA electronic annotation; ISS sequence or structural similarity

Catalysis of the reaction: GTP + (5')pp-Pur-mRNA = diphosphate + G(5')ppp-Pur-mRNA; G(5')ppp-Pur-mRNA is mRNA containing a guanosine residue linked 5' through three phosphates to the 5' position of the terminal residue.

Genes annotated directly (1):
- rngtt (RNA guanylyltransferase and 5'-phosphatase): enables, IEA; ISS; IBA

Identifier: GO:0004484
Synonyms: GTP:mRNA guanylyltransferase activity
Parent terms: is a RNA guanylyltransferase activity
